TG(22:4(7Z,10Z,13Z,16Z)/20:5(5Z,8Z,11Z,14Z,17Z)/22:6(4Z,7Z,10Z,13Z,16Z,19Z))
Homo sapiens, Harmonizome dataset HMDB Metabolites of Enzymes

Link: http://www.hmdb.ca/metabolites/HMDB54881
Set type: metabolite
Association: protein-metabolite associations by manual literature curation
Measurement: association by literature curation

Genes (34):
APOA1, APOA4, APOA5, APOB, APOC3, APOE, CD36, CEL, CES1, CETP, CPT1A, CPT1B, CPT2, DGAT1, DGAT2, LIPA, LIPC, LIPE, LIPF, LIPG, LPL, MGLL, MOGAT1, MOGAT2, MOGAT3,
MTTP, P4HB, PLB1, PNLIP, PNLIPRP1, PNLIPRP2, PNPLA3, PNPLA4, SLC27A1
